Cell type: Progenitor cell, Liver
Species: Mus musculus
Database: CellMarker 2.0
Papers: Extrahepatic cells contribute to the progenitor/stem cell response following reduced-size liver transplantation in mice. Experimental biology and medicine (Maywood, N.J.) 2007 (PMID 17392494) | Hepatic progenitor cells in the mouse extrahepatic bile duct after a bile duct ligation. Stem cells and development 2007 (PMID 18004941) | Toll-like receptor 4 mediates synergism between alcohol and HCV in hepatic oncogenesis involving stem cell marker Nanog. Proceedings of the National Academy of Sciences of the United States of America 2009 (PMID 19171902) | Loss of Dicer1 impairs hepatocyte survival and leads to chronic inflammation and progenitor cell activation. World journal of gastroenterology 2015 (PMID 26074697) | p62 Promotes Amino Acid Sensitivity of mTOR Pathway and Hepatic Differentiation in Adult Liver Stem/Progenitor Cells. Journal of cellular physiology 2016 (PMID 27748507)
Tissue: Liver
Condition: normal

Marker genes (8):
- CK19: experiment (PMID 26074697, 27748507)
- Kit (Kit proto-oncogene receptor tyrosine kinase): experiment (PMID 18004941)
- Nanog (Nanog homeobox): experiment (PMID 19171902)
- OV6: experiment (PMID 26074697)
- Prom1 (prominin 1): reported as CD133; experiment (PMID 26074697)
- Sox9 (SRY (sex determining region Y)-box 9): experiment (PMID 27748507)
- Thy1 (thymus cell antigen 1, theta): experiment (PMID 18004941)
- Twf1 (twinfilin actin binding protein 1): reported as A6; experiment (PMID 17392494)
